# DEPHOSTATIN

Organism: Homo sapiens
Source: Harmonizome dataset DGIdb Drug Targets 2026
Set type: drug
Association: protein-drug associations by data aggregation and curation
Measurement: association by data aggregation

Genes (25):
USP2, CBFB, RUNX1, BRCA1, BLM, RGS4, THRB, MPHOSPH8, HIF1A, ALOX15, RECQL, POLH, APEX1, POLB, CBX1, FEN1, POLI, HPGD, ATXN2, ALDH1A1, HSD17B10, MAPT, KDM4A, VDR, EHMT2

Link: https://dgidb.org/results?searchType=drug&searchTerms=DEPHOSTATIN
